Compound: dapsone
Species: Homo sapiens
Database: DSigDB
Evidence: ChEMBL activity

Targets (4):
- CYP1A2 (cytochrome P450 family 1 subfamily A member 2)
- CYP2C9 (cytochrome P450 family 2 subfamily C member 9)
- CYP2D6 (cytochrome P450 family 2 subfamily D member 6 (gene/pseudogene))
- CYP3A4 (cytochrome P450 family 3 subfamily A member 4)
